BIOCARTA_CCR3_PATHWAY
Homo sapiens, MSigDB 2026.2.Hs, BioCarta pathways

CCR3 signaling in Eosinophils. Eosinophils are a key class of leukocytes involved in inflammatory responses, including allergic reactions in skin and airway. The eosinophil response in inflammation is absent in mice lacking CCR3, indicating the key role of this G protein coupled receptor in inflammation and allergic responses. Eotaxin is a chemokine ligand for CCR3 that recruits eosinophils to the site of inflammation and activates them. Other chemokine ligands of CCR3 include eotaxin-2, MCP-3, MCP-4, and RANTES. Multiple signaling pathways activated by CCR3 participate in the inflammatory response of eosinophils. Eotaxin stimulates intracellular calcium release, production of reactive oxygen species, and changes in actin polymerization through a pertussis sensitive pathway. Rho and ROCK regulate actin stress fiber formation and are required for eosinophil chemotaxis. Rho is a G protein that activates ROCK, a protein kinase. Map kinase pathways are also involved in chemotaxis. Another key action of activated eosinophils is the release of reactive oxygen species, causing tissue damage during chronic inflammatory responses. Blocking eosinophil activation and the signaling pathways that lead to chemotaxis, degranulation and reactive oxygen release may alleviate inflammatory conditions and inflammation-associated tissue damage.

Members (19):
CCL11, CCR3, GNAQ, GNAS, HRAS, LIMK1, MAP2K1, MAPK1, MAPK3, MYL2, NOX1, PIK3C2G, PLCB1, PPP1R12B, PRKCA, PRKCB, RAF1, RHOA, ROCK2
